Organism: Homo sapiens
Source: Harmonizome dataset GAD Gene-Disease Associations
Set type: disease
Association: gene-disease associations curated from genetic association studies
Measurement: genetic association by data aggregation from genome-wide association and other genetic association studies

Genes (24):
DNMT3A SIRT3 UCP2 UCP3 TP53 IGF1R ASCC1 PPARGC1A PPARG NOTCH1 DLL1 DNMT3B SIRT1 MTOR CDKN2A LMNA ZMPSTE24 HSPB2 TRDMT1 BECN1 APOB CRYAB KL ING1

Set: healthy oldest-old
disease cluster belonging to disease group aging (Genetic Association Database)
